# dysostosis

Organism: Homo sapiens
Source: GenCC gene-disease validity submissions

Genes (1):
- BMP5 (bone morphogenetic protein 5): limited (autosomal recessive, Ambry Genetics)

Identifier: MONDO:0018234
